# Scheuermann's disease

Organism: Caenorhabditis elegans
Source: Alliance of Genome Resources disease annotations
Evidence codes: IEA electronic annotation

An osteochondrosis that results in abnormal bone growth and curvature located in thoracic vertebral column.

Associated genes (1):
- nfi-1 (Nuclear factor I family protein): implicated via orthology, IEA based on Nfix (Mmu)

Identifier: DOID:13300
Synonyms: adolescent kyphoses; Adolescent Kyphosis; juvenile kyphoses; Juvenile Kyphosis; juvenile osteochondritis of the spine; juvenile osteochondrosis of Scheurermann
Parent terms: is a kyphosis; is a Spinal Osteochondrosis
